# deoxyhypusine monooxygenase activity

Organism: Sus scrofa
Source: Gene Ontology annotations
Aspect: molecular function
Evidence codes: IBA biological aspect of ancestor; IEA electronic annotation

Catalysis of the reaction: protein N6-(4-aminobutyl)-L-lysine + donor-H2 + O2 = protein N6-((R)-4-amino-2-hydroxybutyl)-L-lysine + acceptor + H2O.

Genes annotated directly (1):
- DOHH (deoxyhypusine hydroxylase): enables, IEA; IBA

Identifier: GO:0019135
Synonyms: deoxyhypusine hydroxylase activity
Parent terms: is a monooxygenase activity; is a oxidoreductase activity, acting on paired donors, with incorporation or reduction of molecular oxygen; is a catalytic activity, acting on a protein
